# SLC7A5

Organism: Homo sapiens
Source: miEAA, NPInter mature

microRNAs (27):
hsa-miR-122-3p, hsa-miR-126-3p, hsa-miR-148a-3p, hsa-miR-148b-3p, hsa-miR-152-3p, hsa-miR-184, hsa-miR-185-3p, hsa-miR-1910-5p, hsa-miR-194-5p, hsa-miR-30a-3p, hsa-miR-30b-3p, hsa-miR-30c-1-3p, hsa-miR-30d-3p, hsa-miR-30e-3p, hsa-miR-3173-3p, hsa-miR-3174, hsa-miR-3191-3p, hsa-miR-3202, hsa-miR-361-3p, hsa-miR-374a-3p, hsa-miR-4270, hsa-miR-4282, hsa-miR-548c-3p, hsa-miR-548d-3p, hsa-miR-656-3p,
hsa-miR-760, hsa-miR-92b-3p
